Organism: Homo sapiens
Source: Harmonizome dataset Pathway Commons Protein-Protein Interactions
Set type: interacting protein
Association: protein-protein associations from low-throughput or high-throughput protein-protein interaction data
Measurement: association by data aggregation

Genes (2302):
APMAP RPTOR ATL3 POLD1 DYNC1LI2 H2AC14 POLR1A UBR2 RPL5 TTPAL DHX57 SETD1A F7 PRPF8 SMC3 CCT6A DVL3 EEF1B2 TIMM23 PKP1 STAT3 UBXN1 TROAP LIN28B PDIA6
GSK3B BAG6 CCDC59 RPS17 MELK RAB2A APEH TFPI EXOC5 GOLPH3 PSMD14 ZNF148 COA6 RAB14 ITGB1 DHRS7 MUS81 MPO THRAP3 SERPINH1 PRR4 RUVBL2 BRAP AP4E1 WBP2
ZFP91 COMT PYCR1 UBE4B FKBP4 ZNF281 USP11 GNL3 SMARCC2 MRE11 MTREX PCBP2 FGFBP1 ULK3 MLLT3 CTSD STK3 XRCC5 MLF2 ERLIN2 BTBD2 INTS8 WARS1 VASP TTN
IQGAP3 MAP3K11 RAG1 MED8 NUP205 FKBP8 RAD21 MED22 PIP4K2B CDK2 AUP1 ASPH H2AC4 ERCC6 SGPL1 MED31 FERMT1 GARIN5B NUP43 TMEM11 XPO1 FAF2 UBE3A CCNC PTCD3
RSL1D1 TDP1 ACSL4 RPL29 INTS6 SERPINB2 ABRAXAS2 TADA2A SNRPG SFI1 UBA52 EPHX1 VTN ACADS NSDHL CARM1 ATP5MK KIF5B MED14 DDX19B RPS15 BAG4 ZBTB9 CNOT2 ADRM1
POLR3H KMT5A SYNCRIP CACNA1I DECR2 MDN1 CAMK2D ENO2 RASSF9 DNAJC13 EIF3L PJA2 CNOT12 NIPSNAP1 CLASP1 ANAPC2 PRPF3 KRT3 AFF4 MAT2A DGAT2L7P SENP3 CLCA2 SMC2 SMCHD1
EIF2D IFI16 CENPA IGF2BP1 EIF3A EIF3I KRT6B AHSG SRRM1 CYFIP1 PSMC1 MYL4 CST3 ADSL POLB SCYL2 DOCK5 CHD8 CDK1 MED15 BID MSL3 COPS4 POLR3C LARP1
TSR2 ANXA11 RAB1B UBN1 DDX17 HSPA1B PSMD2 RPS4Y2 RRM1 PSMD3 ITGB5 KHDRBS1 KRT82 MARK2 SSR3 MCM4 ILF2 PMS2 CAP1 MTA1 FZR1 ALDH1L2 FLNC RPS6KA4 SRSF2
ELF1 PAK4 SOX9 DYNLL1 COPE NQO2 RPA2 C18orf32 RPL31 ZNF331 WDTC1 CCT3 KRT13 ANAPC7 U2AF2 ALAD TMEM33 APC2 KLHL12 HSPA6 HSPA9 PNN LBR ZCCHC10 AARS1
EME1 CDK8 TUBB1 PTGES3 MAGEE2 FLG2 LARS1 UBE2E3 HSPA8 PGM3 NAMPT AIMP2 TMPO LPCAT1 SEC63 PLOD3 PELO DNM2 PRPH CUL2 KRT80 SEC61B AGO1 BRD7 RNF126
UPF1 DCAF10 AAK1 NUDT21 SUN2 B3GNT1 STT3A SLC16A3 DCLRE1C DYNLL2 PTK2B ZC3HAV1L RTN4 CEP170 PLOD1 CPSF6 CSTF1 PTPN13 SLC25A19 PPL ZNF292 PWP1 SYMPK DNM3 RBM17
TAF2 HSDL2 KLHL13 HELLS HSPE1 BMI1 ZNF552 SART1 GLCCI1 DDX31 PTPN1 PPP2R2A HAT1 DOCK7 ANXA7 GALK1 EEF1A1 PPP1CC DGKG TRMT6 HSD17B10 MYC ATM YWHAE SF3A1
TRAF6 RASSF7 TSC22D1 PARD3 PEG3 MACF1 SEC23B S100A7 SPATA31A7 PSMB1 DNAJA4 PHF1 RPS6KA1 ASB4 TRIM21 TCF7L2 COPS5 NCAPG CHD4 GDI2 MAFB LDHAL6A NDUFA8 PARVB GEMIN2
H1-4 PIN1 TMEM214 CMAS DMAP1 SLFN5 CFL1 TOMM70 EIF4A1 C19orf53 F2 BTRC RPS6KA2 YEATS4 SHROOM3 EPB41L3 TSLIG3A PYCR2 ATP5MG ALPI NIPBL UQCRC2 SNRPD2 REPIN1 FAM91A1
CPSF2 TRAPPC11 DCAF13 DLD GCDH DNAJA1 DYNC1LI1 DCAF6 EPB41L2 YWHAG RBM39 H2BC1 ENOX2 EIF5A ABCD1 COQ8A GEMIN4 RCOR1 PCED1B SMARCE1 JARID2 PRSS3 CSE1L AZI2 TAF1
CDKN2AIP EHD4 ATP5PB SRSF9 TFAM TAGLN2 AURKA SLC25A6 ERGIC3 KAT8 EIF4G1 INTS5 PUF60 MAPK1 CEP44 DDX3X KNL1 ACACA RBM7 GPS2 RPL35 HBS1L TUBB6 GTF2I ITIH1
SMR3B PLK1 RASSF10 H1-0 HARS1 PARP2 FGA RPS19 NPHS1 CTPS2 DVL1 KRT8 AP3B1 ATP5PO NR2C2 NF2 PATJ TOR1AIP1 FNIP1 SETX GABBR1 CAD H2BC13 TUBA1C VPS4A
TUBB8 SF3A3 CHLSN YBEY SFPQ SMC4 APC RPL26L1 TIMMDC1 ORC3 PDCD6IP DNALI1 DMD ENY2 NUCLEOLIN ANP32A LPCAT2 FANCD2 MYB APOA1 VARS1 RFC1 SLC25A3 COPB1 RANBP2
NOP9 HYOU1 MYO1F CDC16 ANKRD13A KRT18 RDX ESD PPP1R12A CHCHD2 RPL18 L3MBTL3 STK10 H2BC21 ERCC6L ACADM NDC80 PABPN1 ELOB KRT19 EIF2B4 SLC16A1 PSMD4 MRPS23 RHBDD2
IDS HSPA5 TCOF1 CEP250 TSLIG3B PAGE1 KIFC1 RO60 PRKCZ LDHB ABCF2 ARL8B RASSF1 ARFGEF1 RBM45 STRIP1 ATG4B ZC3H4 SDHB GFAP RB1 GTPBP1 STBD1 NXF1 RPS11
CALU H2AC6 HCFC1 MAGED2 DDR1 SFMBT1 TULP3 LARP4B ALDH7A1 ACTN1 APOC2 PCBP1 RPL36 SRSF10 RPS7 COP1 BCAP31 CRKL GTF3C1 SMU1 SSR4 PSMA6 TSR1 KRT15 WIZ
RBM4 ACSL3 TTR LETM2 DAP3 HNRNPU RPS20 RPL26 RANBP6 NAT10 BRWD3 RANBP9 SUPT3H MYO1D EIF2B2 IGF2BP3 MTX1 FN1 DDX42 PYGB CTBP2 INVS RDH11 MIB1 MTDH
NOL8 ITPK1 NRDC EHD1 DCAF5 USP39 TAF15 TENM3 ATIC SEC23A NUP210 MAD2L1 UBA5 RPL22 ACIN1 PLAA PRKCI KLF16 DCAF12 FLCN UBE2N RPTN PSMA4 SLK ETV6
RPN1 VPS33B KLHDC2 GFPT1 BANF1 UBE2D2 TPI1 TEX10 OLA1 CNOT3 OGDH AP3D1 NIPSNAP2 ZC3H18 SRM TANC2 LYAR STUB1 HNRNPA0 CDC20 NAT1 DUT HSP90AB2P OSGEP PPT1
GRK2 NR1I2 RAD50 CROT EXOC7 CLIC1 NOMO2 SIN3A MED28 DLC1 HNRNPC NBR1 GRK3 CEP57 SLC1A5 COG7 SDHA PRDX6 KLHL42 EPB41L1 ARNT MYO15B GSN CNP KAT2B
DCTN2 PFKM DTYMK TWF1 PKN1 NCOA5 GOLGA2 EIF3E ATP1B3 RNMT RECQL MYO1C SORBS3 RPS6 DNAJC9 PRDX3 DDOST RPS2 PTBP2 PRR5 TCERG1 PDHA1 SEC24A ATP5F1B FANCM
RBMXL2 PRKAB1 SH3BP1 PRKAR1A ERCC4 GFPT2 PTBP3 EMD IDH1 ABCD3 RAB3GAP2 AP2B1 RPS26 RAB8A MAIP1 GPD2 DSG1 RPN2 ABCF1 TARS1 ANKRD17 ELOC INTS3 ERLIN1 NUDC
DCAF1 CNOT11 CADM1 DNAJA2 APOC1 IKBKE NFKB2 UNG ANXA2 ARID1A KRT9 AHCY RANBP3 CLPP ATAD3B DPY30 SRPRB ZC3HAV1 LRPPRC APOA4 RPL27 RPL38 DDX39B TOPORS PGAM2
POLR2H SCYL1 LAT LSM2 TUBG1 LLGL1 SHOC2 EEF1G CLPTM1 HOXD3 ADRA1B ATP2A1 DNAJC10 OXSR1 KBTBD7 SEC24B SMARCAL1 IGKC RICTOR BCKDHA DHX15 DDX52 FBL EPPK1 APOE
KPNA2 PPA2 BRD8 AP2M1 DCAF8 XRCC6 RNF169 KCND3 TARS2 PCNA EIF3B MARS1 ZC3H11A APOBEC3B RAB33B ATP6V1A IMPDH2 DDX27 CCT8 GANAB ANXA4 WDR11 KIF2C TRMT61A MGME1
DDX47 SALL2 CLINT1 GPAM CCT5 COPS2 RPLP1 DCAF7 PF4V1 RPL37 ZNF277 UCHL5 PRPF19 NDUFS8 RPL36A DHRS7B LAGE3 MAP3K1 RIF1 SERPING1 BRWD1 NAP1L1 COXFA4 PRKDC AGL
HSP90B1 AGK RPS9 ARFGEF2 MCM5 SRRM2 SSRP1 HIC2 MYLK3 CPSF7 THOC1 DDX19A GPS1 DDX56 CCDC9 TP73 TUBB DHX30 DNM1L RNF130 EFTUD2 TSC2 NRG1 POLDIP2 ATP5F1C
ACTN4 ERCC1 SREK1 XPA TCP1 DCAF15 RPL12 RPL24 DDX23 FAF1 DPM3 SFXN3 RPS16 TGM3 RBAK SLC25A1 SLIRP AGA KIF5A NPLOC4 YWHAQ MPDZ WDR5 SLX4 CREBBP
SDF2L1 H2AX BZW2 DAPK1 PFN1 PSMD13 THOC6 PABPC1 EXOSC2 NANS RARS1 TRAP1 MTOR RPA1 EEF1A2 TNFAIP2 MSH6 GEMIN7 SF3A2 KANSL1 NCOR1 KPNB1 G3BP2 SET RAB13
C8orf33 MSH3 NUSAP1 SLA2 ATAD3C ALDH9A1 RACGAP1 CNN3 SNRPA PRICKLE3 DPM1 ILKAP MYBBP1A DDB2 MARK4 FBXW5 GLA CARD9 SUB1 HNRNPF PIKFYVE COPS3 SF3B4 ARHGEF7 PRKCA
CAT FAR1 TLN2 CTSA LIN7C AP1G2 PPP1CB YTHDF2 CPSF3 SMARCB1 RPS8 HNRNPH1 SRP68 VCP MAZ DIS3L2 RCN1 CNOT10 NAE1 WDR26 ANAPC1 SMAP1 KYAT3 PCBD1 EXOC4
POLR2B SEC22B ASAH1 STT3B PI4KA ACOT8 RYR2 SCAF8 DVL2 NUMA1 ITGB2 CDC5L UBE2M SNRPB MSH2 CAPN2 PRPF39 CBS SNRNP40 MIF TMED9 PPM1D COLGALT1 PRMT5 NDUFS2
MICOS13 SMC1A UBR5 ACTB WDFY3 ESYT1 ACTBL2 TOPBP1 WSB2 ACTR5 YWHAZ ETFA GPC6 EXOSC9 ELAVL1 ETF1 TPX2 SHC1 NCAPD2 ZNF8 RFX1 CUL5 PFN2 CHD1L UBTF
YTHDC2 RFC2 HLA-B INO80 PRKAA2 USP24 NIP7 RANGAP1 POF1B MED12 KEAP1 SIK3 MED10 PPP2R1A H2BC3 SCAF1 POFUT2 RPA3 CDC42EP1 KRT4 CSTF3 NEDD4L AP1G1 GABARAP HUWE1
IQGAP1 RACK1 SUMO3 UNC80 POLR1C LGALS3BP NEDD8 RPL23A LLGL2 NEK9 PLRG1 EIF3G APOA2 SRSF3 GNAI2 NCKAP1L ABCF3 ERI1 RPS4X KIF2A SAP18 CRBN HLA-C TGM2 CDK3
MAP7 SCN1A CEBPZ KIF21A PLA2G12A HNRNPH3 HADHA EP300 RPS27A LAP3 DDX1 DHX36 H2AC19 SIPA1L3 CSTF2 PDIA4 MSH5 STXBP2 LMO4 HNRNPDL HTT PRMT1 QTRT2 MED11 NPHP4
HSPBP1 HLTF MCM3 STK4 NEDD4 FEN1 HNRNPM SLC3A2 COPS8 HMGB2 RPL23 DCUN1D1 RFX5 MOGS STAB1 ATP5F1A SPTLC1 NCOA7 PCDH1 IGF2BP2 MED18 RNF20 PRKCD RPS24 ARF1
IPO8 GNPAT KRT77 AP3M1 DAZAP1 MED7 SPAST RAD18 EZR ATR POLG PICALM SP1 ERCC8 NUDT16L1 MED1 NKRF FHOD1 ATP1A3 ALG1 SPRR2E ADNP SCML1 KIAA0232 ROCK2
CLN6 SNRNP70 IPO5 POLR1D PSIP1 PIP4K2C PRPF38B MED24 HMGB1 ACTA1 GSK3A RBM42 EEF1D SCFD1 MMS19 S100A8 PRPF6 ATP2B1 LRRC8C FASN GPATCH8 SMN2 ZWILCH MED25 CSTA
NUDT1 SNRPD1 MRPL16 KRT75 TUBAL3 HECTD1 UBXN7 CYB5R3 PPIG TFG CLPX HMGA2 S100A14 SSB ATP2A3 LANCL1 NSUN5 YWHAH PGAP1 IKBIP CDC73 TOP1 RPS3A ST13 NACC1
FER CHERP RPL14 RFC3 LAS1L CABLES1 ATG3 SKP1 TF SAP30BP TIMM13 KIF4A COG5 KRT6C SUCLA2 EXOSC5 NIF3L1 AGPS KRT17 PDLIM7 CAPZB COPS7A RPS5 PIAS2 OTULINL
MYO6 MIA2 GPN1 CBR1 RBL2 CDC27 CAPZA2 CORO7 PPP2CB LIG3 POGK NOP2 CCDC47 ZNF324 ACTL6A NOC4L FDFT1 SNRPA1 ATP1A2 RAB5C HDAC5 MDH2 CWC27 SCFD2 PAICS
FAU AP1M1 CKAP4 RPS27 SNAPC4 GNA13 GATAD2A KRT16 GNAO1 SLC25A11 EIF5A2 CSNK2A2 GAR1 SQOR TBL1XR1 GARS1 SRSF1 RPL7L1 FAM117B DLST VPS35 TNK2 EXOSC1 NUP133 YBX3
ARHGAP4 KCTD12 USP40 CBR3 RLF DICER1 HNRNPA3 ARGLU1 LDB3 RXRB KDM4A ATP1A1 HRNR TMEM161A CYFIP2 CAMK1D RPL10 WDR6 KRT7 ABCB10 BAZ1A TBK1 MED13 NUP98 ZMPSTE24
RAB11A NME1 EIF2A PPP2R2B MPP2 NPM1 PSMC2 DLAT EIF3D LMAN2 MARK3 GID8 RAB5B RPS15A PDPK1 NDUFB4 CKAP5 SERPINB3 RPL7 UBE2S H1-5 SHMT2 CFD PKN2 EP400
PHB1 VDAC1 APOC3 PCLO CUL1 KCMF1 UBA1 ADK RCBTB1 RPLP0 HP1BP3 AFG3L2 UBL4A SPR NUP160 MYH10 SKP2 SMARCA1 TGM1 MAPKAP1 CCDC85B ABL1 WASF1 HIP1R H4C6
SNW1 IGDCC4 PHB2 HNRNPA1 TUBB3 COPG2 TLE3 EPS8 CARS1 H2AC25 RPAP2 C1orf35 XPO7 RAN ACOX1 EHMT2 HNRNPL DCAF16 CKB EXOSC10 DEPDC7 HIGD1A CAPG DCD POLR3F
DYNC1H1 DIS3 RPL18A CUL3 TUBB4A KLK3 NOC2L ZBP1 RCN2 SNRPD3 AIMP1 CNOT1 PIP4K2A RRBP1 C1QBP EIF4A3 CAPZA1 RPS23 CHKB TLE2 RBL1 MBD3 SKI H2AJ PCNT
PSMC3 TLN1 DRG1 CCNA2 WASHC5 CENPV RBBP5 SERBP1 IDH2 WDR77 CIP2A MAD1L1 RBBP4 PLIN3 SMARCA5 DKC1 METTL17 PRDX2 CDKN2A HNRNPUL1 SPATS2L LMO7 RPL6 CPT1A GRWD1
DPY19L1 MED9 MDM2 SLC25A24 NCSTN WDR82 ALDH3A2 RNPEP PRKACB MORF4L2 PSMB5 STIP1 HSP90AA4P NCOA3 ACTR2 ACBD5 RAVER1 ZFP1 HSD17B12 ARID3A PLS1 FLNB ALYREF MED29 KRT2
DCAF4 TNK1 MED17 CNBP HM13 KARS1 TLE1 THYN1 CDC45 MLEC LRRK2 EWSR1 DHCR7 H2AC20 H2AZ2 HDLBP CEPT1 LRRC1 CDYL PRKCSH NBN DHCR24 TBKBP1 ZNF24 DHX16
CTCF ASNS CLTC COPG1 HIRA NUP155 SLC9A8 MATR3 SRP9 DCAF17 IGKV1-5 VIM CLNS1A SLC25A22 WRNIP1 GPRC5A HOXB4 ATXN10 VHL SLC25A10 ACTA2 RORA THAP11 BCLAF1 LCP1
TPP1 POLE WDR5B STAU1 EIF4G3 SURF4 MYH9 EED PRKAB2 RPS6KB2 HMGB3 PPP6R3 QARS NSUN2 PPP6C HSP90AA2P TSC1 NUF2 PPP1R3F SQSTM1 GMPS STK24 KIF11 ARFIP1 SLC25A5
TP53BP1 PTGS2 SNRPE GPC4 MAP2K4 RPS13 SACS CCDC85C SIPA1L2 CLCC1 FOXK2 TRIM23 RBMX HSP90AB4P SLX4IP CLGN LYPLAL1 EIF2S3 APTX THOC2 ATP1A4 TNPO2 PPBP MED12L TRPC4AP
ATAD1 WSB1 ACTG1 DNM1 HSPA1L BABAM2 RDH13 ECHS1 SRP14 WDR18 SAMHD1 NELFB PGRMC2 PDIA3 GTPBP2 MTA2 YLPM1 GYG1 RPL13 SIK2 RPL30 POU2F1 GDPD1 ATP2B3 SCN5A
ARHGEF4 GNAL CEP72 RBM14 RAB39A M6PR YBX1 HMGA1 JUP RAG2 GRSF1 ATP6V1B2 RBFA LIMA1 TANK PUM1 GSTP1 TMOD3 EIF4A2 SFXN1 RPL37A WASF2 RFC4 TERT IMMT
MED30 UBE3C TECR NF1 VAT1 MRPS2 DNAJB1 S100A9 SMARCAD1 MED21 ANKFY1 RAB6A CSTB TSLIG2 SNX2 ZNF124 BUB1 EPRS1 GEMIN5 TERF2 SLC25A4 ZNF460 RBBP7 ZBED4 ECPAS
ELP1 HSPA4L TP53 TUBB2B TUBGCP4 VANGL1 KBTBD6 CAPRIN1 AMBRA1 RBBP6 BMAL1 TM9SF4 MAP3K3 DTL NSF TBCD LYZ U2AF1 TAF5L CAND1 MEF2A EIF3H ASF1A POLR2F NOP58
KANK1 RAB7A XRN2 TUFM LRRC59 CTNNB1 TP53BP2 RNF2 RPLP2 SLC27A4 DDX50 GRAP2 CHEK1 AHCTF1 COPS7B DNAJB12 PPP2R5C KRT1 HDAC6 CCT4 OPLAH PSMD12 DSP RPS28 KDELR2
ATP2A2 ATP6V1H PIAS1 ESYT2 NUP214 SDF4 CRB1 TNXB ZNF566 NIBAN1 LRWD1 IGHM RPS18 GMPPA LSM14B DDA1 TARDBP UVSSA TXN ATP2B4 HSPA4 TNPO1 TMX1 UPF2 SCO2
ZC2HC1A XPO5 SYK EEF2 CDKN1A SNRPC RPL7A ARHGEF11 OR2T6 GNAT3 NTPCR VAMP3 GLUD1 AGPAT5 ENO1 NONO INTS1 SPTLC2 AGO2 RPS29 SEC61A1 PLS3 MAP4 TSG101 IGHG1
IFIH1 RPS10 SF3B2 PRDX4 MVP OBSL1 GSDME TERF1 LDHA GTF3C3 FAM117A PDHB BMP2K AP1B1 XPOT PSMB4 TRRAP NIBAN2 PRH2 TRIP13 PES1 FTSJ3 PFKL FAM53C WDR45B
PRKAR2A TRUB1 ZNF787 TUBA1A CALCOCO2 WRN HPX LETM1 SNRNP200 CAMK2G VPS33A RPL8 DOCK8 NUDCD3 BABAM1 PRKACA TIMM50 SSBP1 NDUFS1 HNRNPD PA2G4 KLC1 MTCH2 CALML5 DYRK2
RCC2 POLA1 LUC7L3 MED4 PRRC2C POLR2A S100A16 GABARAPL1 POLR2I H2AC12 DIDO1 CDKN1B BRIX1 OR3A2 PGAM5 IPO7 KRT10 COPB2 ANK2 NUP88 KRT14 HSD17B4 RPL13A EPDR1 RAB1A
DSC2 TEFM HSPD1 QPCT OR8D2 TOMM22 ERP44 RALY PRCC RBM28 SRSF4 RPS3 HP PALB2 KCNMA1 RPL27A TMED10 CYRIB MON2 ARCN1 PALM2AKAP2 LMNB1 IPO9 GCN1 MAP2K7
ELL2 KDM1A USP15 MED26 CAMTA1 ACTR1A BUB1B ACTN3 SLC25A33 VAC14 XPC NCLN GNB3 EXOSC6 ANXA1 IMPA1 TMED2 PDXK SPEN SRSF6 ACTN2 DDX21 RBM3 DDX6 PHC3
PSMD1 DPY19L3 FANCI CCT7 SEPTIN9 ZBTB7C POLR2E AHNAK HK1 IDH3A KRT78 DYNC1I2 RPL17 PAAF1 TRA2A GNAI3 POLR2G RHOT1 AP3S1 CWC15 SUPT16H KATNA1 CALR PDE4B RAD23B
SLC25A13 NLRX1 TNRC6B SERPINB8 PRP4K DNAJA3 NAF1 IGHA1 DERL1 CPVL SGO2 MCM7 GTF3C6 POLR3D SNX12 CDC37 NDUFS3 CANX RPL10L IPO4 NRBF2 HSPA12A RPL15 RPS4Y1 RPF2
IGHG2 ATP6V1F NUAK1 SLC7A5 CFH SRPK1 ILF3 TNFRSF1B TNIK TRIM28 TRAFD1 PNKP NOP56 PSMC6 CDCP1 SERPINB4 LUC7L2 RPL19 SCCPDH KAT2A AFG2A XPO4 FBXW8 LRRC47 SCOC
VPS51 UMPS OSBPL8 PRICKLE1 PHIP CHI3L1 ZNF638 PTPN14 CDT1 ELMO2 ZC3H15 TTI1 ZRANB2 MYL1 DIAPH1 GRK6 MED20 ARHGEF2 POLR3A CACYBP ALDH8A1 EHMT1 SCRIB SRSF7 ACSL1
ANLN E2F1 RPL3 MED16 EPS8L2 SPAG5 SCD AKAP11 CARD10 HNRNPR ATG7 ENAH GULP1 UBC DSC1 USP9X TSPYL1 CLTCL1 DET1 SAPCD2 NOMO1 DHX33 ALDH18A1 OGDHL LIMS1
PKM AMPD1 CERS1 TBC1D15 PSMD11 E2F3 KCNH2 MCM2 BSG TIA1 POLG2 STRAP LGALS7B BRD2 ATP4A GJC2 BUB3 TIAM1 YME1L1 PMM1 SPTBN1 PSMC4 MYL6 MED13L ATAD3A
SUMO1 RTCB ZNF232 LGMN SCAMP3 RNASEH1 GGCT CCT2 PPP1R13B SF3B1 XRCC4 S100A11 HAUS7 SUGT1 RPL11 TUBGCP3 CMSS1 ACLY KRT71 ALDOC ALDH2 TFRC SART3 SYNE1 AHR
MAX EXOC2 MGMT AP2A1 CDIPT KHSRP PABPC3 TMEM160 RAI14 HSPB1 TBC1D2B PIP BIRC2 KLHL22 STAT1 LSM14A STAT2 MAGED1 IRS4 FBXO46 GEMIN6 CSNK2A1 MYO1B MTHFD1 PGK1
PPP2CA GART ALB ITGA2 AKAP8 KLHDC3 PLA2G4F ZNF250 DNAAF4 PSMD7 MED6 SMARCD1 UBR4 GTF3C5 SRP54 CYP51A1 SLC25A12 SSUH2 NFAT5 ECH1 ABCE1 PRKAG2 ZNF516 SLC25A21 RBM34
POLR3E TUBGCP2 PPA1 KRT76 CGGBP1 ATP5MF RBX1 LMBR1 SEC24C GABARAPL2 ARG1 HDAC2 AIFM1 POLR2C LRCH2 SF3B3 ANAPC5 TUBA1B MARCKS RPS6KA6 COPS6 SRPRA DNAJB11 PSMA2 CIRBP
PSMA7 MRPS28 AMPD3 GNA12 HADHB USO1 DDX41 TRMT1L SEH1L DDX18 A2ML1 HSP90AA1 IKBKB TPM2 SRP72 WDR33 YAE1 ERAL1 BCAS2 CYP4Z2P DCAF11 LAMB2 DDX20 PALS1 PSMD10
ALKBH2 CHD9 CTNNA1 POLR2L U2SURP MOV10 PEG10 PSME3 GPAT4 UNC45A LMNA MTHFD2 HDAC1 CSDE1 TUBB4B NOLC1 PTBP1 CTPS1 MAPK8 AKAP8L BZW1 TUBB2A IARS1 POLR2J CWC22
RPL10A CDK19 RPS27L EIF4G2 HSPH1 MCM10 YWHAB COX6C GAK DDIT4 RNF32-DT BRD4 RNH1 DYRK1B RPS21 XRCC1 UBA7 FOXK1 VDAC2 UCHL1 TIAL1 ATF2 ELF2 CLPB PRDX1
AZGP1 SOX15 NOTCH3 THAP1 RAB15 PARP1 EXOSC4 KRT24 CFB RPS12 PTGES2 ZNF300 PRKAG1 TBL3 DARS1 SFN MCM6 PRKAA1 USP9Y LTA4H VPS36 HNRNPA2B1 DDX24 MTA3 BTAF1
PPP2R5E CCDC86 PFKP TRMT112 RPL32 HNF1A FUS UBR1 RBSN PLAG1 PGRMC1 G3BP1 CHMP2A RPL21 RRP1 CTNND1 PSTPIP2 PIGK PHGDH TPR CUL4B SACM1L DUS3L FLNA BAG2
SPTAN1 EIF3F DDX39A CYRIA PSMC5 KIF5C DDX5 CCNO NACA GSTK1 PTOV1 SMARCC1 MAP1B ADGRF5 FAM120A UHRF1 PARVA RNPS1 PIM1 MRPS9 RFC5 H1-10 EMG1 HNRNPH2 APOBEC3C
SRRT H2AC7 POLR3B LENG9 NCAPH RNF17 FLII RPL28 HPRT1 PPIA CUL4A STRN4 HEATR1 KTN1 PSMB2 MSI2 SUZ12 SSR1 RUVBL1 MLST8 EIF3C CCNB1 ILK SLC39A7 GTF3C2
HNRNPK RTRAF HSP90AB1 PSMD5 RHOT2 AURKB GAPDH HNRNPAB LRRC40 H2AC13 CDC23 DHX9 RRS1 ACSL5 RPS14 SRSF5 CDK9 EIF4H COPA POLRMT EDC4 RPSA HEATR3 NLRC4 NUP107
ECT2 SERPINB13 CRCP PPFIA1 FARSB EIF5B MPG DOK1 ARID3B ZNF510 EZH2 RESF1 USP7 GOLGB1 RPL35A ACTR1B RPS6KA3 TOR1AIP2 TUBA4A KRT5 RLIM ORC2 RPL4 POLR2D MED27
H1-2 SIRT7 NSMAF H3C2 RPS25 CAVIN1 MED19 CDK4 EXOC6 SLC2A1 PPP1CA PDZRN4 HSPA7 GRK5 SMPD4 CYP2C8 SIPA1L1 EIF6 STAG2 SNRPF CSNK2B IKBKG NUP93 AMFR USP10
PLEC GYS1 LZTS2 SH3BP5 LZTR1 MYO1E FBXO22 CAMSAP3 MED23 SUMO2 ANKHD1 RAB4A FARSA KRT6A CPSF1 CAMKK2 GNAS ARHGEF1 HAX1 HACD3 PSMD6 PABPC4 ATP2B2 ZC3HC1 ACTG2
MAPK14 DPYSL2

Set: DDB1
damage-specific DNA binding protein 1, 127kDa. The protein encoded by this gene is the large subunit (p127) of the heterodimeric DNA damage-binding (DDB) complex while another protein (p48) forms the small subunit. This protein complex functions in nucleotide-excision repair and binds to DNA following UV damage. Defective activity of this complex causes the repair defect in patients with xeroderma pigmentosum complementation group E (XPE) - an autosomal recessive disorder characterized by photosensitivity and early onset of carcinomas. However, it remains for mutation analysis to demonstrate whether the defect in XPE patients is in this gene or the gene encoding the small subunit. In addition, Best vitelliform mascular dystrophy is mapped to the same region as this gene on 11q, but no sequence alternations of this gene are demonstrated in Best disease patients. The protein encoded by this gene also functions as an adaptor molecule for the cullin 4 (CUL4) ubiquitin E3 ligase complex by facilitating the binding of substrates to this complex and the ubiquitination of proteins. [provided by RefSeq, May 2012] (NCBI Entrez Gene Database, 1642)
Link: http://www.ncbi.nlm.nih.gov/gene/1642
